Bleeding tendency
Homo sapiens, DisGeNET, curated associations

UMLS: C1458140
Class: Pathologic Function

Associated genes (7):
- PTPN11 (protein tyrosine phosphatase non-receptor type 11): score 0.40; GENOMICS_ENGLAND; 1 papers
- ACVRL1 (activin A receptor like type 1): score 0.30; GENOMICS_ENGLAND; 1 papers
- COL1A1 (collagen type I alpha 1 chain): score 0.30; GENOMICS_ENGLAND; 1 papers
- COL5A1 (collagen type V alpha 1 chain): score 0.30; GENOMICS_ENGLAND; 1 papers
- COL5A2 (collagen type V alpha 2 chain): score 0.30; GENOMICS_ENGLAND; 1 papers
- ENG (endoglin): score 0.30; GENOMICS_ENGLAND; 1 papers
- SMAD4 (SMAD family member 4): score 0.30; GENOMICS_ENGLAND; 0 papers
